Transcription factor: CREB3 (cAMP responsive element binding protein 3)
Species: Homo sapiens
Database: ChEA3 tissue library, heart
Content: genes co-expressed with the factor in samples of this tissue

Co-expressed genes (300):
B4GALT7, BUD31, SLC35H1, CLPTM1L, ARFIP2, DCAF4, SLC38A12, TMEM234, DHDDS, AP5Z1, VASP, STYXL1, SNX17, GOSR2, EBNA1BP2, HTATIP2, TBC1D10A, KCTD5, CYB561D2, OAT, PBDC1, GPR108, RMDN3, ASL, MBOAT7,
WDR25, TBC1D22A, QPCTL, PLOD3, MANBAL, ALKBH3, GORASP2, SH3BP5L, MRPL17, ELOVL1, PDRG1, ZDHHC12, ITGB5, GOLGA5, TMED9, NDEL1, DDRGK1, SDF2, TMEM217, ARF4, PMM1, TMEM179B, JAM3, C11orf24, UBE2Z,
ALG1, GMPPA, C22orf23, CAPZB, SRPRB, TMEM208, LRRC27, SLC35C1, AP1S1, PRAF2, EXT2, TSPAN17, RDH11, RTF2, ALG5, SLC2A6, C2CD2L, TMED3, PUSL1, APMAP, ATP6AP2, ZMAT2, NECAP2, AP2S1, ZDHHC7,
EXT1, LMF2, MON1A, FCHSD1, ANO10, EIPR1, DDOST, SUSD1, BSDC1, YKT6, RHOC, CEP19, TMEM219, S100A6, DNASE2, SWI5, STK32C, PNPLA6, PIGV, TM2D2, NAGK, PPIB, PTTG1IP, RNPEP, SLC35B2,
RABAC1, RABEPK, ACTR3, PLIN3, ARPC5L, DUSP14, ITGAE, PSMD2, MAN1B1, S100A16, NMB, PLXNA3, MYDGF, RNF41, OGFOD1, CHID1, DCTD, PI4K2A, PSME3, TOR1A, MGAT4B, ABHD4, DGKQ, RMC1, ZNF707,
DERL2, NRBP1, SEC61B, GRB2, IKBIP, PRMT2, TMEM268, PON2, COX19, SHB, RNF25, ANXA2, C1orf50, STX4, YIF1A, IRAK1, ENTREP3, ARMC7, TBL2, DAP, SH3BGRL3, FTSJ1, ACTRT3, ARPC3, EHD1,
ETHE1, NOP10, FAM53A, TMEM25, RER1, ATOX1, FNDC4, CDK5, SMPD1, S100A11, AIRIM, NAT9, YWHAB, DEGS1, ARPC4, BLOC1S2, SNAPC4, ZNF668, CFAP36, ATP6V0B, NSF, NAT1, NUMBL, PIGG, CD63,
SCFD2, PDIA5, SUGCT, TXN, MSL3, UBE2F, DNAAF8, BCAP31, PTPMT1, ZDHHC16, HPS1, LZTFL1, EMP3, CEP164, C14orf119, SLC35G1, ENDOV, CAP1, CYB561, TXNRD3, RPN2, PTS, PIP4K2C, ZNF576, ATG13,
PDLIM4, PIAS3, ERGIC1, SEMA4F, NOL6, TCTN3, RTEL1, NCLN, ACP2, LAMP2, ABCF2, GMDS, TOR1B, RIC8A, KDELR3, ARMC9, PLPPR2, TFPT, REEP4, YIPF5, MAN2B2, BCL10, MCOLN1, RASA3, LRP10,
PLRG1, PRKRIP1, STIMATE, PGLS, NDST2, VILL, TBC1D9B, KDELR2, UBLCP1, GFUS, BBS7, HYAL3, BFAR, MYO1D, RRBP1, VKORC1, DDA1, TIGAR, FDX2, CTBS, ZDHHC1, TRIP4, LAMTOR2, PLOD1, RRP36,
LZTR1, OTUD5, ACTN1, ARFIP1, FKBP14, ALG3, GBA1, COLGALT1, DDB2, VAV2, HTRA2, RABIF, SEC61G, AGA, HSF2BP, OSTC, ZNRD2, EPHA2, TMEM39B, EMC7, PPM1M, SLC52A2, SLC39A7, ACLY, XPO6,
RNF135, NADK, UCHL1, SEC24D, CFAP157, CC2D1B, TMEM14A, LDLRAP1, ATP13A2, ZDHHC9, MTHFSD, EDA2R, TNFRSF10D, PHLDA3, PLXNB3, TIGD6, VPS26A, AMIGO2, DDX47, NEK11, TMEM237, PPP1R21, TMEM214, ALG2, DAD1
